# lactosylceramide alpha-2,3-sialyltransferase activity

Organism: Xenopus tropicalis
Source: Gene Ontology annotations
Aspect: molecular function
Evidence codes: IBA biological aspect of ancestor; IEA electronic annotation

Catalysis of the reaction: cytolipin-H + CMP-N-acetylneuraminate = alpha-N-acetylneuraminyl-2,3-beta-D-galactosyl-1,4-beta-D-glucosylceramide + CMP. Alpha-N-acetylneuraminyl-2,3-beta-D-galactosyl-1,4-beta-D-glucosylceramide is also known as GM3.

Genes annotated directly (1):
- st3gal5 (ST3 beta-galactoside alpha-2,3-sialyltransferase 5): enables, IEA; IBA

Identifier: GO:0047291
Parent terms: is a sialyltransferase activity
